Organism: Homo sapiens
Source: ChEA3 tissue library, adipose
Content: genes co-expressed with the factor in samples of this tissue

Co-expressed genes (300):
SLC26A9, CHD5, KASH5, SACK1C, NTRK1, RASGEF1A, RP11-536C10.11, RP11-12A20.7, MYT1, AC005014.5, WNT7A, RP11-814E24.1, AC136616.1, GDPD2, TREML2, TMPRSS13, ATP2B3, CCDC33, PRKCG, LGI3, SOX14, RP11-967K21.2, WASF4P, HLA-V, LA16C-60G3.7,
ASCL1, MUC15, DNAH3, UNC5A, RP3-393P12.1, DRC5, TTBK1, EXOC3L4, ABCG4, PARP1P1, PLEKHB1, NR2E1, GK2, PAX4, SLC34A2, RD3, CNGA2, GLP1R, IGSF9, SLC6A10P, TBX4, VEZF1P1, NALF2, RP13-347D8.1, AHCYP7,
FOXN3P1, MC2R, RP11-603B24.2, MTND5P10, RNF5P1, RP11-265G8.3, SNRPGP8, SEPHS1P4, SBF1P1, CNOT7P1, NUFIP1P1, HNRNPCP4, RP11-674I16.1, ANP32BP1, HSPD1P2, PRMT8, EIF5AP2, PKLR, SEC14L4, TECRP2, PSMD8P1, VPS35P1, RP11-30M20.1, DCAF8L2, SMARCE1P1,
AC016716.1, YWHABP1, RP11-12P19.2, TBCAP1, EEF1A1P38, LPO, SNRPCP10, PA2G4P2, RP6-191P20.3, SFTA3, CCNQP1, ABCD1P5, RBMXP1, MEMO1P3, TTLL8, ATP1A3, SOCS5P5, RANP5, PMPCAP1, KCTD9P5, ANP32AP1, CYCSP48, SCDP1, RPL7P57, AC017079.3,
ATP5F1AP7, CTAGE1, EEF1A1P10, RP5-854E16.2, HSPD1P8, NPM1P52, RP11-154D3.1, SP3P, RP11-164H5.1, OLA1P1, RP11-7D5.2, RP11-77P16.1, IMMTP1, EEF1A1P16, ZFYVE9P1, BTF3L4P1, RP11-325O24.2, SNX6P1, RP11-567G24.1, SEPTIN7P7, RPL7AP60, COP1P1, RP1-136J15.5, PRKAR1AP1, PIN4P1,
RP11-252I13.1, KB-1205A7.1, AC079305.5, SETP1, RP11-85G20.2, RPL4P2, IGBP1P4, KRT19P1, RPSAP23, GS1-590J6.2, DYNLL1P3, IPO7P1, VDAC1P5, RP11-241J12.3, AC026271.5, RANP6, HNRNPCP10, GAPDHP41, PIP5K1P1, ATP5MC2P1, RPS4XP19, RP1-192P9.1, COX5BP1, SUCLA2P3, BTF3P4,
RPS8P6, CTD-2102P23.1, TAF1L, AZIN2, PAICSP2, CTD-2122P11.1, CTD-2538A21.1, RP13-75G22.1, AFG3L2P1, EEF1A1P7, RP11-347H15.2, EIF3LP3, YWHAEP5, EEF1A1P15, ATP5F1BP1, RP11-286H14.4, VTI1BP1, EXOC5P1, RP11-361A23.3, THAP12P6, PPP1R14BP2, RP3-406A7.3, RP1-22N22.1, ATP6V1E1P1, RP11-458F8.3,
B3GAT3P1, RPL5P29, RPS17P2, AC000077.2, CDK7P1, AC009413.2, CTC-448F2.3, RP11-215P8.1, EEF1A1P17, AC125238.2, TNRC18P2, DDX6P1, RPS8P3, AC108039.1, RP11-272G22.2, RP11-90H3.1, PCNPP3, CTD-2061E19.1, RP1-3E10.2, RPL36AP6, COX6CP16, CYCSP33, WDR82P2, RPL17P51, AC068137.13,
FOXJ1, RPS19P1, RPL24P4, RP11-543B16.2, CTD-2200P10.1, RP3-514P16.1, RP11-460I13.6, EEF1B2P2, XDH, HSPD1P1, RP11-440K22.1, ENTR1P2, KRT18P43, AC010492.2, VTI1BP3, RP11-104D3.2, NACA4P, RPL4P4, RP11-369G6.2, AC114755.4, RP11-229A12.2, PKMP4, RP11-389O22.4, RPL10L, TBPL2,
CCT5P2, RP11-379K17.5, RP11-42D20.1, EIF5AP4, RPSAP25, AC016772.4, PFN1P1, RP4-570O12.2, AC104076.2, PTBP1P, TCP1P1, NACA3P, CTAGE10P, RP11-126D17.1, RP11-204K16.1, HNRNPKP1, RP11-829H16.2, RP11-313E4.1, RPL29P24, RYKP1, CCT4P1, RP1-182O16.1, RP11-265B8.5, RP11-538P18.1, PKMP1,
AC092569.2, EEF1A1P29, HLA-G, RP11-296A18.5, CTC-398G3.2, RPSAP31, RP11-356M20.1, RP11-343B5.1, AC006445.6, CTB-85P21.1, AF131215.1, RP11-109P14.8, BTF3L4P3, CTC-471J1.10, TUBB4BP2, PA2G4P1, RPL12P21, RPLP0P6, RP11-329A14.2, CTC-235G5.2, RPL7AP38, RP5-837I24.1, PHF2P2, RP11-214N15.5, RPL7L1P12,
AC016712.2, RPSAP28, RP11-347C18.1, RPS4XP21, TCEA1P3, PSMC1P11, RP11-77I22.4, VDAC1P10, RPL7P5, BTF3P7, SLC31A1P1, AC099535.4, RP3-406A7.1, YWHAQP7, H3P38, RP11-759L5.2, AC092573.2, CYCSP38, TMPOP2, NPM1P43, RP3-417G15.1, RP11-30K9.7, EEF1A1P24, FOXA1, DHX9P1

Transcription factor: BARHL1 (BarH like homeobox 1)
